Organism: Homo sapiens
Source: Harmonizome dataset GAD Gene-Disease Associations
Set type: disease
Association: gene-disease associations curated from genetic association studies
Measurement: genetic association by data aggregation from genome-wide association and other genetic association studies

Genes (106):
ABCB1, ABCC4, ADAM33, ADRB2, ARID5B, BAG6, CCND1, CD28, CD40, CD80, CDKN2A, CDKN2B, CEBPE, CRHR1, CTLA4, CYP1A1, CYP2D6, CYP2E1, CYP3A4, CYP3A5, DAXX, DDR1, DGKB, DHFR, ELMO1,
EPHX1, ERCC2, ETV6, FCGR2A, FLT3, GATA3, GGH, GSTM1, GSTO1, GSTO2, GSTP1, GSTT1, HLA-A, HLA-B, HLA-DRB1, IER3, IL10, IL12A, IL12B, IL12RB1, IL12RB2, IL15, IL2, IL2RA, IL4,
IL4R, IL6, ITPA, JAK1, KRAS, LMBRD2, LTA, MAML2, MDM2, MIF, MME, MPO, MS4A2, MTAP, MTHFD1, MTHFR, MTR, MTRR, MUTYH, NAT2, NCOA3, NFKB1, NFKBIA, NFKBIB, NNMT,
NQO1, NR3C1, NRAS, OGG1, PHF11, PRF1, PTGS2, PTPN11, PTPRJ, RFC1, RUNX1, SHMT1, SLC19A1, SLCO3A1, ST8SIA6, STAT3, STAT4, STAT5A, STAT5B, STAT6, SUGCT, TGFB1, TGFBR1, TGFBR2, TP53,
TP63, TPMT, TYMS, VDR, XDH, XRCC1

Gene set: precursor cell lymphoblastic leukemia-lymphoma
disease cluster belonging to disease group cancer (Genetic Association Database)
